Organism: Homo sapiens
Source: miEAA, miRWalk GO mature

microRNAs (12):
- hsa-miR-1-3p
- hsa-miR-1226-3p
- hsa-miR-124-3p
- hsa-miR-130b-5p
- hsa-miR-148b-3p
- hsa-miR-16-5p
- hsa-miR-186-5p
- hsa-miR-328-3p
- hsa-miR-335-5p
- hsa-miR-615-3p
- hsa-miR-7-5p
- hsa-miR-99b-5p

microRNA set: GO0006068 ethanol catabolic process
